TROVE2
Homo sapiens, Harmonizome dataset Hub Proteins Protein-Protein Interactions

TROVE domain family, member 2.  (NCBI Entrez Gene Database, 6738)

Link: http://www.ncbi.nlm.nih.gov/gene/6738
Set type: hub protein
Association: protein-hub protein associations from aggregated protein-protein interaction data
Measurement: association by data aggregation

Genes (902):
TIMM8A, COG7, NOL6, AHSA1, DIAPH3, TUBGCP3, GLRX3, CCT4, PHB1, HFM1, ATR, ABCA1, SETD1A, MED7, PPARD, TP53RK, VPS11, NUP133, FOXG1, FOSL2, TRR-ACG1-3, CTDSP1, TRAPPC2, DDI2, EFNB1,
RAD51, TOMM70, ORC4, LSM12, FPR3, HAS1, XBP1, ALG12, IGKV1OR2-108, SYS1, PAF1, RFX1, ARG1, EXOC5, EMC8, REV3L, RIF1, DENND2B, TOP2A, MAF1, DPH2, MRPL16, MOB1A, PEX13, LEO1,
VPS29, OTUB1, CHMP5, NSMCE2, RCC1, MDH1, ACVRL1, POLR2H, ARMC8, UBE2D2, LSM3, TAL1, APEX2, RPN2, SRCAP, PGAP3, SH2D3A, HLA-DPB2, OXA1L, NSL1, PSMD7, RAI1, RGS2, NUP188, KTI12,
LSM8, PDCD11, PIGZ, NCKAP1, EXOSC3, GPR65, DNAJB1, GAB1, MAP3K5, IDSP1, SYF2, UBE2M, CCL1, NDC80, SAP30, EXOSC1, MOGS, MCM10, TYR, SLC1A2, MTF2, AAT1, EEF1A1, SLA, NCBP2,
KRR1, ATG3, MPEG1, POP1, PSMD3, AAT2, ANAPC5, ESF1, RUVBL1, POLR2I, FA2H, MEF2A, PTBP3, ADRM1, ANGPTL6, DES, ATP5PF, SMC3, GSG1, RIMS4, MTREX, DPH1, PIKFYVE, CDC73, MLH1,
RPA1, ABCF1, KCNH7, GGA1, KCNA1, CACNB4, SPTLC1, RNF113A, PSMD12, DNAJC21, CCT7, NIP7, TCF12, MSH2, TRR-TCT2-1, ACTR6, UBA2, MRPS5, RTN1, TRAPPC10, EPC1, NRP1, RABIF, DHX15, CPA2,
DOT1L, UVRAG, VPS18, ENO1, ORC5, NSG2, HSPA9, CCT8, CCT2, MRC1, ACE2, SEC13, DMC1, SPAG9, NUP35, SERPINA5, TXN2, USP7, MRPL10, ECPAS, TRPC5, CACNB1, SIN3A, VPS35, OSGEP,
SEPHS1, SMC1A, SSTR2, UTP20, GLUD1, HEATR1, RBM22, SNRNP70, ABCC4, POLR3D, CD226, MSI1, PPT1, CDC27, PRRC2A, HIKESHI, CTR9, TDP1, PSMD9, KCNH2, MRPS35, PRPF38A, GAMT, SKIC2, TFIP11,
PDIA2, PUM3, POLR1H, SNF8, INSL5, TPSAB1, MED31, EIF3B, HAT1, GID4, EXOSC5, NCOA1, EHD3, MTO1, SF3B3, RET, CDC34, NSG1, SLC39A2, PGM1, XAB2, TADA3, CD1A, ZNF410, VPS53,
GRID2, ELP2, CSE1L, SUPV3L1, IL2RG, SMAD1, DKC1, NSMCE3, PRPF19, PDX1, PKDCC, NUP107, FAT1, CNOT1, LSP1, REEP5, TADA1, AQP9, GATB, ZMPSTE24, ANAPC11, GBP2, SMARCC1, SRP54, DNM1,
ACO2, LEPROT, HES1, ACTR5, URB2, NCOA4, TRIM21, PSMD11, VPS4A, DIS3, PLRG1, CCNK, PRC1, MORF4L1, UBA1, RPL23A, BRF1, RSPH1, IRS4, CRNKL1, CIAO1, STK24, POLR2B, MAML2, MCM3,
HPSE2, EXOSC7, RPN1, KCNJ6, UBE2N, UBR2, NAT1, PYCR1, SETD2, SUPT4H1, CACNB3, HK2, MDN1, EXOSC6, KAT2A, RMI1, ISCU, NAA80, MCM6, PSMD8, PIGK, OXR1, ORC6, POLR2A, MCM5,
SIM1, NR0B2, GET3, UTP15, COX15, TRRAP, MKS1, RAD17, PPIP5K1, EDC3, XPO1, RYBP, ALG9, RTF1, BUB1, SCN4A, PAICS, DEFA1, MEAF6, NR4A2, REXO2, SNRPC, ECM1, SULT1A1, COQ6,
NABP1, PSMD6, DPM1, CHTF8, MMS19, NRG2, GPAT3, FPR2, VPS52, SGF29, RTN4R, MASP1, MRGBP, RPH3AL, BNIP1, GALK1, SMC2, ADAM7, SEC24B, ARFIP2, SRP68, PLAA, GLI2, SCFD1, NCBP1,
APOBEC3G, PWP1, GRIA1, SNW1, MRPL32, EGFR, LSM7, UBA3, BMS1, SRR, PTH2, MYH11, BDH2, MSS51, ACTR8, GTPBP4, BST1, SYCP3, MRPL22, ICE2, CYP19A1, IMP4, NOP58, TAF5, ADH6,
RB1CC1, NOP2, RABAC1, RPL13, SF3B2, CHL1, TRIP4, VPS8, TRPC3, ELAC2, TRAPPC6A, VAC14, VCP, MRPL40, MAP1LC3B, FHL1, TAF4, SFI1, PFKM, RUNX1, CTDSPL, CWC22, PITX2, NLRP12, SYVN1,
CACNA1A, FAM43A, ENG, APPBP2, CORD1, TOM1, MRPL35, CYTL1, HPSE, GSX2, FAU, TPK1, CA1, TAF9, CLPB, MBOAT7, MCM4, GPT2, RRP8, SAE1, TFF2, SART1, THRB, FOSL1, VPS36,
TRPC4, EIF1, ARF4, FBXW7, ABCC1, PANX1, SKIC3, MOCS3, HMGB1, HMGB2, RNF20, ZNF83, SACM1L, PPP4R3B, CLP1, ULK1, URB1, BUB3, MED14, MRPL24, PAN3, EXOSC9, SNX8, CHCHD4, PLP2,
SUB1, ARFRP1, CCT6A, WDR12, PAN2, PGK1, HSD11B2, PEX5, YAP1, TRAPPC9, CELA1, FAR1, ACO1, CCL14, DCPS, DET1, CST6, UTP18, SFTPA2, SLC16A10, CLEC14A, SPAST, RBPJ, PEBP1, AGTPBP1,
TEX10, ORC1, DHODH, NFYB, RBBP5, CAP2, PDB1, PIGC, COG3, DNAJA2, VPS16, EXOSC4, RPTOR, SMARCB1, SLU7, SUPT5H, LGALS1, VPS39, SEC63, RBFOX2, BYSL, AHSA2P, WDHD1, ITPR1, CEBPZ,
SNRPD1, ALG13, NQO1, CUL3, DSN1, NUBP1, COG6, ATP2C1, KDELR1, PMS1, LRATD1, COX5B, DDR2, CIAPIN1, GLRX5, NTHL1, INO80B, ADIRF, GPT, SPTLC2, EXOSC10, IDH2, HIPK3, CD40LG, PPP3R1,
METTL1, TAF13, SRFBP1, CDC42EP3, UPF3A, SCO1, SWT1, CBR1, CHEK1, GFM1, SUPT16H, ALG14, INO80, HSD17B7, EFTUD2, PMM1, CNOT2, RFC2, PSMD14, TNK2, TRIM24, GPAA1, MIS12, CCR4, DPH3,
NLRP10, RPA2, PPR1, CHD1, PKN1, SUPT6H, NDE1, SMC6, ELF1, SELENOI, MLC1, HK1, CDC23, HGH1, HIRA, CDC16, BDP1, GLO1, TRAPPC1, PDSS1, MCM7, PUS7, SLC29A1, TRMT11, EXOSC2,
TPI1, XPC, CYTH1, IPO5, GPHA2, HEY1, NUP93, SRSF5, EXO1, TEAD2, NAA25, AAR2, UBE4B, SHC1, RUVBL2, NAA10, MED4, SPSB1, VANGL2, NFATC2IP, OLA1, TAFAZZIN, RAD21, MCHR1, SIRT2,
ROM1, DCP2, RCL1, UQCC1, TAP1, MSH6, UTP23, TRAPPC3, TAF8, RBM25, TRX-CAT1-3, SPP1, MBD5, CDC14A, DNAI1, MRPS16, ATG9A, GAS5, OMA1, CWC27, ANAPC1, NLRP2, OGFOD1, UBP1, TBCE,
PEX10, PRB1, VTA1, THOC2, PCF11, BCAS2, SLC6A3, ARL3, DNAI7, ANAPC4, BTAF1, EXOC6, ADH1C, EXOSC8, RIC1, MMP3, TBL3, PEX7, LCMT2, COA3, EIF3A, CNTNAP1, PROKR1, NUF2, NSA2,
TOP3A, ALG11, PPAN, PSMD4, ISCA1, MRPL19, USO1, SPATA32, MAU2, RNASE1, SLC29A2, ORM1, EFL1, CTH, EAF1, RPS13, SAMM50, STX5, PRPF31, EYA1, RPF2, FLI1, NPR1, RAD54B, CCN4,
NAA50, CHEK2, MRPS12, KLK8, FKBP5, NAB2, PKP1, NRDC, ECM2, MRPL50, UFD1, VPS72, GAR1, FUT2BP, MRPL9, RFC1, SLA2, ITC1, HEXIM1, FIG4, TRAPPC5, RAD50, GRHL3, IGBP1, ABCC10,
COQ9, RAD18, CIB3, CD151, NOP14, SWI5, RRP12, SFR1, VPS54, ISM1, RAD1, ATG12, VSX2, SURF4, DHX16, TOP1, ARRB1, PRPF40A, GDE1, GCN1, TTR, HBS1L, ATP1A3, TIMM50, CHTF18,
RNR4, RPF1, SRRM2, MRE11, RPL28, EXOC3, NECTIN1, CYLD, RFC5, WDR5, TRMT61A, ELP3, ACSL5, SPP2, RAP1GDS1, SLC31A1, SRF, DMAP1, MGR1, CDC45, CDC123, DNA2, COP1, JAG2, LSM6,
CFDP1, MRPS28, VPS45, CDC20, MED8, RPS27A, ACTL6A, TAF1, PIM1, ALG5, MCM2, MRPL3, NHP2, TTI1, NEDD9, STIP1, NFS1, ABCC8, RRP1, KCNJ4, SNRPD3, MORF4, MSH3, TIMM44, HSPBP1,
EXOC8, AIF1, ZNF69, MT-ATP8, STK25, DDX23, FUT2, SOD1, TAF12, FRS2, LSM4, REXO4, MRM2, ADI1, DHX8, DAD1, RRP9, DUS2, MRPL23, NEO1, UTP4, LGALS3, EIF2AK4, TTI2, SLC5A5,
GPDS1, MED1, AVL9, PWP2, SRP14, POPDC3, MRT4, PUF60, RPS3, MON2, TYW1, SYT1, MSMO1, PSMC1, PFKFB3, ORC2, TCERG1, ART5, GET4, SLC12A7, LPIN3, CCA1, PRPF8, DTD1, PSMD13,
FTH1, RNR2, CNOT3, WIPI1, LSM1, UPRT, DPH5, RPL30, MAS1, GSX1, HAP1, TPP1, TAOK2, PPP1R7, SLC25A6, MTFMT, ESRRG, EXOC2, FPR1, FBXO43, SF3B1, NMT1, EXOC1, ZNF787, COG5,
PIN4, RAD9A, PHB2, DUSP11, MYRF, PEX19, ABCC3, ECI2, NOTCH1, PSPC1, ARF1, PYCARD, ELP1, MRPL27, PTCH2, MYO5A, ARL1, PCM1, NCKAP1L, TTK, PTPN13, SNRNP200, PTK2B, USP18, SLC45A2,
ATM, NOB1, LAP3, DDX39A, TAF3, SF3A1, YBX1, CBFB, DDX46, EARS2, BTS1, ADARB1, CKS1B, TCIRG1, TRIAP1, SUGT1, ANK1, MNAT1, AASDHPPT, ACADS, BCCIP, SEM1, COG8, GGA2, RPLP1,
ARPC1A, PYDC1
